protein autoubiquitination
Nakaseomyces glabratus CBS 138, Gene Ontology annotations

The ubiquitination by a protein of one or more of its own amino acid residues, or residues on an identical protein. Ubiquitination occurs on the lysine residue by formation of an isopeptide crosslink.

Identifier: GO:0051865
Synonyms: protein auto-ubiquitination; protein auto-ubiquitinylation; protein autoubiquitinylation; protein self-ubiquitination; protein self-ubiquitinylation
Parent terms: is a protein ubiquitination
Aspect: biological process
Evidence codes: ISO sequence orthology

Genes annotated directly (1):
- PEX4 (E2 ubiquitin-protein ligase peroxin 4): acts upstream of or within, ISO PMID:16978390
